Organism: Canis lupus familiaris
Source: Gene Ontology annotations
Aspect: biological process
Evidence codes: IEA electronic annotation

Genes annotated directly (2):
- DGCR8 (DGCR8 microprocessor complex subunit): involved in, IEA
- TRUB1 (TruB pseudouridine synthase family member 1): involved in, IEA

GO term: positive regulation of pre-miRNA processing
Any process that activates or increases the frequency, rate or extent of pre-microRNA processing.
Identifier: GO:2000633
Synonyms: positive regulation of miRNA maturation; positive regulation of pre-microRNA processing
Parent terms: is a positive regulation of miRNA processing; is a regulation of pre-miRNA processing
Regulates: positively regulates pre-miRNA processing
